CTSA (Homo sapiens): relations recorded in MSigDB transcription factor motif sets

CTSA has its expression controlled by ELF1; ETS2; GTF3A; MAX; MEF2A; MEIS1; MYC; SPI1; SREBF1; TFAP2C.